Organism: Homo sapiens
Source: Enrichr library Rare Diseases AutoRIF ARCHS4 Predictions
Set type: genes associated with a disease
Resource: https://amp.pharm.mssm.edu/geneshot/

Genes (200):
ABL1, AC009336.19, ACTN4, ADAMTS7, ADGRA2, ADGRL2, ADRA2C, AKT1, AKT1S1, ALYREF, AMOTL1, ANKRD52, AP3D1, ARHGAP35, ARHGEF17, ATN1, B4GALT2, BCAR1, BRD2, CARM1, CBX2, CCND1, CD276, CDC42BPB, CDC42EP1,
CDK16, CENPB, CHD4, CHERP, CKAP4, CNOT12, CNOT3, COL18A1, COL5A1, COL5A2, CSNK1E, CTB-50L17.10, CTNNA1, CTNND1, DAG1, DBN1, DCHS1, DDB1, DDX54, DOCK1, DVL3, EEF2, EFEMP2, EIF4G1, EPHB4,
ERF, EVC, FBXL19, FERMT2, FGD1, FKBP10, FOXC1, FSCN1, FSTL1, FUBP3, FZD2, GANAB, GAS1, GATAD2A, GCN1, GIPC1, GPR107, GTF3C1, H2AX, HCFC1, HDLBP, HMX1, HNRNPL, HNRNPUL1, HOXC13,
HOXC4, HOXD13, HOXD9, HUWE1, ICMT, ILF3, INCENP, INPPL1, INTS1, IRF2BP1, IRS1, KDELR1, KDM5C, KHSRP, KIF26A, KIRREL1, LAMB1, LAMB2, LAMC1, LATS2, LMNB2, LRRC59, LZTS2, MARVELD1, MAZ,
MBD3, MEX3D, MRC2, MTA1, MXRA8, MYO1B, MYO1C, NACC1, NCOR2, NDST1, NFATC4, NFE2L1, NID1, NOTCH3, NR2F6, NT5DC2, NXN, PARVA, PIP5K1A, PLXNA1, PLXNB2, POLR2A, PPP5C, PRPF8, PRR12,
PRRC2A, PRRC2B, PTBP1, PTK7, PTMS, PTPN14, PTPRS, PXDN, RAD23B, RAI1, RARG, RBM15B, RHBDF1, RNF40, SAMD11, SCAF1, SCARF2, SCRIB, SEC61A1, SELENON, SENP3, SERPINH1, SETD1A, SF3A2, SH3BP4,
SH3PXD2A, SH3PXD2B, SHB, SHC1, SKI, SLC12A4, SLC39A7, SLC4A2, SMAD6, SMARCD1, SMG5, SMO, SMPD4, SNX33, SPINDOC, SRCAP, STRN4, SUPT6H, SYDE1, TAOK2, TBX2, TCF3, TEAD1, TEAD2, TEAD3,
TJP1, TMEM250, TRIM28, TRIP6, TRRAP, TSPAN9, TWIST1, U2AF2, UBA1, UBE2S, UBFD1, UPF1, VASN, WIZ, WWC2, YAP1, ZBTB12, ZC3H7B, ZMYND19, ZNF205, ZNF503, ZNF598, ZNF703, ZNF768, ZNF777

Gene set: Branchial arch defects
